# development of primary female sexual characteristics

Organism: Gallus gallus
Source: Gene Ontology annotations
Aspect: biological process
Evidence codes: IEA electronic annotation

The process whose specific outcome is the progression of the primary female sexual characteristics over time, from their formation to the mature structure. The primary female sexual characteristics are the ovaries, and they develop in response to sex hormone secretion.

Genes annotated directly (1):
- LHFPL2 (LHFPL tetraspan subfamily member 2): involved in, IEA

Further genes annotated to more specific terms (24):
NR2F2, TGFB2, INHBA, FSHR, NPPC, LEP, FSHB, EIF2B4, QSOX2, HYAL3, NRIP1, TGFB1, CEBPB, NUP107, SLIT2, FZD4, NR5A1, EIF2B2, CYP19A1, LHCGR, KIT, EIF2B5, SLIT3, NPR2

Identifier: GO:0046545
Parent terms: is a development of primary sexual characteristics; part of female sex differentiation
Child terms with annotated genes: female gonad development (24)
